Transcription factor: SP3 (Sp3 transcription factor)
Species: Homo sapiens
Database: ChEA3 tissue library, prostate
Content: genes co-expressed with the factor in samples of this tissue

Co-expressed genes (300):
CAPN7, ZNF148, SPAST, DCAF17, NR1D2, EPC2, CCNT2, MATR3, LYSMD3, TOP2B, ARL5A, ATF2, ATP11B, RPE, ANKRD28, PTPN4, UBR3, MIER3, PREPL, SMAD5, MARCHF7, USP37, ZNF260, MAP3K2, PEX13,
DCUN1D1, KLHL23, AP1AR, APPL1, ALS2, MOB4, PRKAA1, RCHY1, WDFY1, TRAPPC11, ZFYVE16, SF3B1, ETAA1, TTC21B, METTL14, NDUFS1, MTX3, RBM12, ZNF24, RAPGEF6, ZNF254, PRKD3, STAM2, CHIC1, STRN,
PPP4R3B, ZNF197, RLIM, ZNF654, FBXL3, PPP1CB, DNAJB14, SMCHD1, FAM76B, RAB8B, ZNF181, KIAA1143, CMTR2, BAG4, RRM2B, SRBD1, WASHC4, SLC30A9, MARCHF6, DYNC1LI1, HNRNPLL, ZNF510, SLC25A46, MOB1B, LMBRD2,
ATP11C, PANK3, CREB1, MED23, YTHDC2, SCRN3, BLTP3B, WDR33, GNPDA2, TRIP12, PUM2, ICE1, PSD3, G3BP2, FAM199X, SMIM15, DPP8, TBL1XR1, RIMOC1, RBM45, LNPK, NSUN3, TRIM23, SLC35F5, ZNF146,
GTF3C3, ZNF680, YES1, UBXN2B, LANCL1, CMTM6, PRKAR1A, CEP70, NFXL1, G3BP1, TSLIG2, MTREX, ELMOD2, ARL6, SELENOI, PTAR1, OXR1, RBM27, FAM168B, SPOPL, ZNF92, VPS54, ZBTB26, TMEM167A, RAB5A,
TRAPPC6B, GMCL1, ZNF518B, LIN7C, FNIP1, APPBP2, MFSD6, RMND5A, SOCS5, ZNF627, WDR5B, ZNF776, CASD1, RANBP2, GPBP1, EML4, BRWD1, TENT2, PHF6, NEK4, PGGT1B, SHOC2, NBN, TCAIM, STT3B,
PRMT9, RYBP, TTC33, MAP4K3, SMARCAD1, DDX3X, MIB1, MFN1, DHX29, CRNKL1, RAB10, ETNK1, GPATCH2, PHOSPHO2, FZD3, TVP23B, ZDHHC21, ZBTB21, CDC40, GCFC2, SHLD3, SACM1L, CLCN3, FBXO28, USP46,
ZNF112, CTDSPL2, SLC30A6, DCUN1D4, CUL5, ZNF484, TMEM263, SCARB2, FYTTD1, CRBN, PRRC1, XPO1, ZBTB41, TRAPPC13, DDX6, RAB3GAP1, UBE3A, RAB33B, TMEM87B, ZNF189, PIK3R1, SOCS6, MBTD1, KIDINS220, ACAP2,
CCDC138, TMEM168, FNBP1L, RMP64, PPP4R2, RB1CC1, GFPT1, SLC4A7, USP45, ICE2, HIBCH, CSNK1G3, ZNF138, ARMCX5, CFAP97, CUL3, FAM13B, C2orf69, TMED7, NAA50, ADAM10, TRAK2, ZNF443, TIPRL, REST,
CEP57L1, LTN1, PPP2R5C, JADE3, SNX4, KLHL9, PPIL4, RBM12B, WRN, JAK2, HEATR5B, UBXN7, UBR5, ANAPC1, UBP1, PI4K2B, CLASP2, POLK, PAQR3, GABPA, RWDD4, NEK7, ARFIP1, UBA3, ZNF658,
ZBTB6, NUFIP2, FKTN, NGLY1, MTIF2, IMPA1, ZBTB33, TRPM7, ARMC8, VCPIP1, DCP2, UHMK1, NUP54, ATG5, NRIP1, GSTCD, ZNF678, TMEM65, SUB1, CGGBP1, TMEM123, ZNF441, RAD17, TLK2, LNPEP,
ZNF107, ZNF229, ZNF501, USP15, ZNF451, ZNF134, UBE2D3, IQCB1, ZNF252P, KPNA1, FXR1, AZI2, ARB2A, EXOC5, SMC5, ERBIN, AQR, CCDC110, DNAJC13, TLK1, ACTR8, SP4, CNST, RIF1, LIN54
